PMC3781103-pone.0074993.s010.xlsx-a 231- RNA-seq UP-Unnamed 4
Homo sapiens, Enrichr library Rummagene signatures

Study: PMC3781103
Set type: gene sets mined from supplementary tables of open-access papers
Resource: https://rummagene.com/

Labelled up (34):
SDC2 ITGA6 THBS2 EFHD1 TRIB2 SDC4 DR1 PDGFB MAOB RHOBTB1 INHBA FNBP1L VKORC1L1 ITGAV CHN1 CDH1 VSNL1 SH3BP5 VDR LPCAT2 TMEM248 IFI35 PSMB9 TJP1 PLEKHS1
P4HA2 SLC25A12 RALB GPD2 SLC7A7 TNC MYORG MCAM LAPTM5
